Staphylococcus Capsular polysaccharide CP8 (Stap-coc CP8)
Therapeutic Target Database, clinical trial target



Drugs by highest clinical status
Phase 2: PF-06290510
